Organism: Canis lupus familiaris
Source: Gene Ontology annotations
Aspect: biological process
Evidence codes: IEA electronic annotation

Genes annotated directly (1):
- USP10 (ubiquitin specific peptidase 10): involved in, IEA

GO term: negative regulation of cytoplasmic stress granule assembly
Any process that stops or decreases the rate, frequency or extent of cytoplasmic stress granule assembly, the aggregation, arrangement and bonding together of proteins and RNA molecules to form a cytoplasmic stress granule.
Identifier: GO:0062030
Parent terms: is a regulation of cytoplasmic stress granule assembly; is a negative regulation of organelle assembly
Regulates: negatively regulates cytoplasmic stress granule assembly
